nervous system(WBbt:0005735)
Caenorhabditis elegans, WormEnrichr library Anatomic Associations WormBase 2018

Set type: genes associated with an anatomical structure

Genes (145):
aak-2, add-1, adr-1, apa-2, arr-1, arrd-17, asd-1, asna-1, bec-1, best-24, blos-1, C39D10.5, cah-6, cam-1, cat-1, cav-1, cdc-25.2, ceh-23, chn-1, cmk-1, cni-1, cnx-1, ctbp-1, cts-1, cul-5,
cyc-2.1, cylc-2, cysl-1, daf-15, dbl-1, ddr-1, dhhc-4, did-2, dsc-1, dyf-17, dyf-18, eak-7, ebax-1, ebp-2, EGAP5.1, egl-8, egrh-1, elks-1, enu-3.1, F22B7.3, flcn-1, fmi-1, gbb-1, gcy-13, gcy-18,
gcy-19, gcy-5, glo-4, goa-1, grl-25, gsp-2, hda-1, ins-22, ins-26, ins-3, ins-32, ins-4, jun-1, K06H6.2, kcnl-2, kin-1, kin-19, klp-4, kpc-1, lgc-46, lgg-1, lin-29, lnkn-1, lpd-2, maco-1,
mau-2, mbk-2, mca-3, mfb-1, mir-124, mir-58.1, miz-1, mlc-3, mom-5, nape-1, nck-1, ncs-2, nfki-1, nlf-1, nlp-5, nlp-57, nlp-60, nlp-7, nrx-1, nssp-62, pik-1, ppk-1, ptp-3, ptrn-1, ret-1,
rgef-1, rhgf-1, rhgf-2, riok-1, rpm-1, rsbp-1, sad-1, sax-7, sec-6, slc-5A12, snr-5, spc-1, srap-1, sre-4, srg-41, srsx-17, srw-103, srxa-5, ssup-72, sta-1, str-199, strd-1, tmem-184, trp-2, trxr-2,
txdc-9, uggt-1, ugt-56, unc-16, unc-38, unc-41, unc-44, unc-7, usp-46, vpr-1, vps-50, xnd-1, ZK632.4, ZK652.8, ZK792.1, ZK792.4, ZK795.3, ZK829.7, ZK973.11, znf-207
